Organism: Homo sapiens
Source: Harmonizome dataset DisGeNET Gene-Disease Associations
Set type: disease
Association: gene-disease associations curated from genetic association studies
Measurement: genetic association by data aggregation from genome-wide association and other genetic association studies

Genes (11):
AHCY, CBS, CISH, DDC, GPT, IFNG, IL2, IL4, LOC102724560, MTHFR, PIGV

Gene set: Vitamin B 6 Deficiency
Link: https://www.disgenet.org/browser/0/1/0/C0936215
